RMDDL
Caenorhabditis elegans, WormBase anatomy annotations

Ring motor neuron/interneuron, many synapses

Identifier: WBbt:0005039
Parent terms: is a RMD; is a head neuron; is a embryonic cell; part of ventral ganglion (ant)

Genes expressed here (41):
- acc-1 (Acetylcholine-gated chloride channel subunit acc-1;Ligand-gated ion channel 50): WBPaper00049020 | enriched, WBPaper00061340; WBPaper00061651; WBPaper00065841
- ace-3 (Carboxylic ester hydrolase): WBPaper00049020
- ace-4 (Carboxylic ester hydrolase): WBPaper00049020
- add-1 (Adducin-related protein 1;Class II aldolase/adducin N-terminal domain-containing protein): WBPaper00040733
- ast-1 (Transcription factor ast-1): WBPaper00027206 | enriched, WBPaper00061340; WBPaper00065841
- casy-1 (Calsyntenin C-terminal domain-containing protein;Secreted calsyntenin-1): WBPaper00032995 | enriched, WBPaper00061340
- ceh-32 (Homeobox protein ceh-32): WBPaper00060123 | enriched, WBPaper00061340; WBPaper00061651; WBPaper00065841
- ceh-48 (One cut domain family member): WBPaper00060123 | enriched, WBPaper00061340
- ceh-6 (Homeobox protein ceh-6): WBPaper00004617; WBPaper00060123 | enriched, WBPaper00061340; WBPaper00061651; WBPaper00065841
- cho-1 (High-affinity choline transporter 1): WBPaper00049020; WBPaper00060815 | enriched, WBPaper00061340; WBPaper00061651; WBPaper00065841
- dop-6 (G-protein coupled receptors family 1 profile domain-containing protein): WBPaper00050525; WBPaper00060815
- efn-2 (Ephrin RBD domain-containing protein): WBPaper00044067 | enriched, WBPaper00061340
- egl-4 (cGMP-dependent protein kinase;cGMP-dependent protein kinase egl-4): WBPaper00005621; WBPaper00005774
- glr-1 (Glutamate receptor 1): WBPaper00002308; WBPaper00002309; WBPaper00060815 | enriched, WBPaper00061340; WBPaper00061651; WBPaper00065841
- glr-2 (Glutamate receptor 2): WBPaper00004567; WBPaper00024385 | enriched, WBPaper00065841
- glr-4 (GLutamate Receptor family (AMPA)): WBPaper00004567; WBPaper00060815 | enriched, WBPaper00061340
- gpa-11 (Guanine nucleotide-binding protein alpha-11 subunit): uncertain, WBPaper00060815
- grk-2 (G protein-coupled receptor kinase 2): WBPaper00053144
- lad-2 (Ig-like domain-containing protein;Neuroglian): WBPaper00060815 | enriched, WBPaper00061340
- lgc-51 (Ligand-Gated ion Channel): WBPaper00061787 | enriched, WBPaper00061340; WBPaper00065841
- lgc-52 (Ligand-gated ion channel 50): WBPaper00061787 | enriched, WBPaper00061340; WBPaper00061651; WBPaper00065841
- lin-41 (Protein lin-41): WBPaper00061922
- mgl-1 (G-protein coupled receptors family 3 profile domain-containing protein;putative metabotropic glutamate receptor mgl-1): WBPaper00032082; WBPaper00044605; WBPaper00052914; 1 more | enriched, WBPaper00061340; WBPaper00061651; WBPaper00065841
- mpz-1 (PDZ domain-containing protein): WBPaper00028370 | enriched, WBPaper00061340
- msi-1 (RNA-binding protein Musashi homolog 1): WBPaper00045009
- nmr-1 (LITAF domain-containing protein): WBPaper00060815 | enriched, WBPaper00061340
- oig-1 (Immunoglobulin domain-containing protein oig-1): enriched, WBPaper00065841 | uncertain, WBPaper00060815
- pxf-1 (Rap guanine nucleotide exchange factor;Rap guanine nucleotide exchange factor 2): WBPaper00024891 | enriched, WBPaper00061340
- rig-1 (neuRonal IGCAM): WBPaper00033047
- rig-5 (Ig-like domain-containing protein): WBPaper00046353 | enriched, WBPaper00061651; WBPaper00065841
- rig-6 (Contactin rig-6): WBPaper00033047
- sax-3 (Protein sax-3): WBPaper00060815 | enriched, WBPaper00061340
- ser-1 (G-protein coupled receptors family 1 profile domain-containing protein): WBPaper00028370
- srr-3 (Gustatory receptor): WBPaper00053510
- unc-17 (Vesicular acetylcholine transporter unc-17): WBPaper00049020 | enriched, WBPaper00061340; WBPaper00065841
- unc-42 (Homeobox protein unc-42): WBPaper00049020; WBPaper00060123; WBPaper00060815; 1 more | enriched, WBPaper00061340; WBPaper00061651; WBPaper00065841
- unc-46 (Lysosome-associated membrane glycoprotein 5): WBPaper00050266 | enriched, WBPaper00061651; WBPaper00065841
- unc-7 (Innexin;Innexin unc-7): WBPaper00034741 | enriched, WBPaper00061340; WBPaper00065841
- vem-1 (Protein vem-1): WBPaper00024484
- wrk-1 (Ig-like domain-containing protein): WBPaper00033047
- zfh-2 (Zinc Finger and Homeobox;Zinc finger homeobox protein 4;Zinc finger protein): WBPaper00060123 | enriched, WBPaper00061340; WBPaper00065841

Genes expressed here: WBPaper00060123 (14):
ceh-100 ceh-21 nsy-7 ceh-38 ceh-82 ceh-74 ceh-89 ceh-44 ceh-88 ceh-39 ceh-41 ceh-58 ceh-30 zag-1

Genes expressed here: WBPaper00060815 (5):
- C15C8.4 (Alpha-2-macroglobulin RAP C-terminal domain-containing protein)
- ser-2 (G-protein coupled receptors family 1 profile domain-containing protein;Tyramine receptor Ser-2)
- srv-32 (G-protein coupled receptors family 1 profile domain-containing protein)
- acr-5 (Acetylcholine receptor subunit alpha-type acr-5)
- unc-8 (Degenerin unc-8)

Genes expressed here: enriched, WBPaper00061340 (218):
acdh-6, acl-11, acr-12, acr-16, acr-2, ape-1, asp-4, B0198.2, B0222.15, B0228.1, B0416.3, C01G5.25, C03A3.1, C06G3.3, C14A11.5, C15C8.5, C16E9.2, C24A3.2, C25F9.15, C27B7.9, C27D6.1, C29H12.6, C31H1.1, C31H5.5, cah-4,
cah-6, calf-1, cank-26, ccdc-149, cdh-8, cdka-1, ceh-9, cfz-2, che-12, cla-1, clip-1, cls-3, cnnm-3, col-175, cpna-5, D1005.6, ddr-1, dhrr-1, dhs-17, dyc-1, egl-21, egl-36, F16F9.1, F21C10.3, F21D5.9,
F22B5.4, F28E10.1, F31B12.4, F32D8.15, F33G12.6, F36H1.11, F36H1.3, F36H9.7, F39B2.3, F40G9.9, F46B6.2, F46C5.4, F47B10.8, F54E4.3, F55C10.5, F55C12.4, F55D10.4, F56F10.2, F57B7.2, F57C7.4, F58H7.1, far-1, far-2, fem-1, fkh-10,
flp-18, flp-9, fmi-1, frm-3, frpr-5, gcy-28, glb-18, glb-6, goa-1, gpr-158, grl-20, gtnt-50, hil-7, his-35, hot-2, hot-5, idpp-6, igcm-4, iglr-1, inpp-1, irk-1, jip-1, jkk-1, jnk-1, K03A1.4,
K08C9.5, K08E7.6, K10C8.4, K10C9.1, kel-1, klp-4, lec-3, lgc-39, lgc-58, lim-4, lin-2, lron-5, lst-4, lurp-1, M176.4, mab-20, madd-4, marc-4, marc-5, max-1, mfsd-6, mps-2, nape-2, ncs-2, nep-21,
nlf-1, nlg-1, nlp-15, nlp-56, nlp-64, nmr-2, npr-13, nrsn-1, nrx-1, nssp-40, nssp-51, nssp-56, nssp-60, nssp-70, nssp-84, par-1, pct-1, pdfr-1, pgal-1, pghm-1, pod-1, prmn-1, ptl-1, ptr-5, R04E5.7,
R07G3.8, rab-19, rab-3, rgs-6, ric-19, ric-3, rimb-1, rpy-1, sbt-1, ser-5, set-11, sol-1, sox-3, sqst-4, srlf-7, srv-31, stg-2, sto-4, sto-6, T01C1.4, T08B2.15, T11F9.1, T16A9.5, T16H12.2, T25F10.3,
T27A10.2, tbc-18, tbc-7, tmem-132, tppp-1, tre-3, twk-35, twk-40, twk-48, uev-1, unc-1, unc-10, unc-104, unc-14, unc-18, unc-38, unc-41, unc-53, unc-57, unc-9, W01C8.5, W02C12.2, W05H12.1, Y18H1A.11, Y32H12A.6,
Y32H12A.7, Y38H6A.5, Y41E3.7, Y44A6D.6, Y47D3A.34, Y50D4B.1, Y51F10.4, Y54E10BL.3, Y54G2A.26, Y73B6BL.270, Y97E10C.1, ZC15.10, ZC443.2, ZC443.3, ZC84.7, ZK1067.4, ZK287.1, ZK742.6

Genes expressed here: enriched, WBPaper00061340; WBPaper00065841 (43):
F41G3.5, stg-1, tsp-20, zig-8, glb-33, sto-2, glt-6, bug-1, sol-2, C23H3.9, gar-2, acc-4, lgc-54, K06A4.2, R12B2.8, nssp-33, F58H1.5, unc-75, sng-1, flp-6, ten-1, shw-3, neto-1, unc-79, atln-2,
nanp-1, T10B5.10, syg-2, ser-6, nlp-9, nca-2, tag-180, lron-13, F32B4.5, Y64G10A.7, F39E9.6, F09B9.5, rabi-1, hot-8, B0563.6, acr-18, F21D12.3, nssp-11

Genes expressed here: enriched, WBPaper00061340; WBPaper00061651; WBPaper00065841 (10):
- AH9.6 (uncharacterized protein)
- F30F8.1 (RING-type domain-containing protein)
- glr-5 (GLutamate Receptor family (AMPA))
- lgc-4 (Ligand-gated ion channel 4)
- lgc-47 (Ligand-gated ion channel 50)
- nlp-21 (Neuropeptide-Like Protein)
- nssp-58 (Protein quiver)
- odr-2 (Homolog of Odr-2 (Two);Protein quiver;Protein sleepless)
- R12G8.1 (Phorbol-ester/DAG-type domain-containing protein)
- Y6B3B.7 (Activin_recp domain-containing protein)

Genes expressed here: enriched, WBPaper00061340; WBPaper00061651 (7):
- T10B5.4 (N-acetyltransferase domain-containing protein;aralkylamine N-acetyltransferase)
- ugt-50 (Putative UDP-glucuronosyltransferase ugt-50;UDP-glucuronosyltransferase;glucuronosyltransferase)
- K09F6.13 (Nuclear receptor domain-containing protein)
- ZC443.4 (DUF659 domain-containing protein)
- tent-5 (polynucleotide adenylyltransferase)
- his-41 (putative histone H2B 3)
- tpan-1 (Antitoxin)

Genes expressed here: enriched, WBPaper00061651 (25):
aip-1, atp-1, atp-6, ctc-1, ctc-2, ctc-3, CYTB, F44E5.4, F44E5.5, gpd-2, his-37, hsp-110, hsp-16.11, hsp-16.2, hsp-16.41, hsp-70, linc-11, MTCE.33, ND1, pab-2, pdi-6, scp-1, spg-20, ubql-1, Y41C4A.17

Genes expressed here: enriched, WBPaper00061651; WBPaper00065841 (8):
C50C3.5, nssp-77, nssp-87, pbo-1, pccb-1, rgs-7, unc-80, ZK622.5

Genes expressed here: enriched, WBPaper00065841 (121):
abts-1, abts-3, acly-1, acly-2, amt-3, B0024.3, C02D5.2, C04F5.2, C06E4.2, C06E7.2, C08F1.8, C34B4.3, C35E7.11, C45G9.11, C46H3.2, C48D1.7, C48D1.9, C50C3.12, C50C3.17, C54E4.1, cah-3, cah-5, cblc-1, cha-1, cka-2,
cle-1, clec-193, clec-90, cpt-4, cpx-1, dlc-2, dmsr-1, dmsr-2, dmsr-7, exp-2, F02A9.1, F11C7.6, F12F3.7, F16C3.1, F36G3.1, F42A9.9, F43E2.11, F48G7.12, F49E10.4, F53H2.1, F57B1.5, F57B7.8, F59A7.14, fbxc-41, feh-1,
gbb-2, glb-9, glc-3, glc-4, gnrr-2, gopc-1, gpdh-1, H01G02.3, H04M03.12, H14E04.3, hpo-30, hxk-1, insc-1, irk-3, irld-65, K08D9.4, kcnl-4, kvs-3, lgc-10, lgc-21, lgc-40, lgc-46, linc-113, linc-40, M7.12,
maf-1, mcp-1, mgl-2, nas-30, ncam-1, nlp-13, nlp-45, npr-39, nssp-50, nssp-7, ppk-2, prhg-1, R08F11.1, rab-37, sek-6, smd-1, somi-1, spc-2, sphr-1, srsy-2, str-134, syg-1, T10B5.2, T10H10.2, T19C4.5,
T20F7.5, trp-1, trp-2, upp-1, Y116A8A.4, Y18H1A.18, Y41D4B.24, Y43F8B.11, Y44A6D.7, Y52B11A.4, Y53F4B.12, Y54E2A.10, Y54G2A.16, Y57G11C.41, Y67D8C.9, Y82E9BL.18, ZC404.15, ZK1236.12, ZK131.11, ZK616.1, zmp-1
